Organism: Homo sapiens
Source: Alliance of Genome Resources disease annotations
Evidence codes: IAGP association of genotype and phenotype

Associated genes (1):
- KRT9 (keratin 9): implicated, IAGP

Disease: epidermolytic palmoplantar keratoderma 1
An epidermolytic palmoplantar keratoderma that has material basis in heterozygous mutation in the KRT9 gene on chromosome 17q12.2.
Identifier: DOID:0070552
Synonyms: epidermolytic palmoplantar keratoderma, Vorner type; Epidermolytic Palmoplantar Keratoderma, with Knuckle Pads; EPPK1; KRT9-RELATED DISORDER; palmoplantar keratoderma, Vorner type
Parent terms: is a autosomal dominant disease; is a epidermolytic palmoplantar keratoderma
